head muscle
Danio rerio, Alliance of Genome Resources curated wild-type expression

Muscle which is part of the head.

Identifier: ZFA:0001652
Synonyms: cephalic muscle
Parent terms: is a muscle; part of cephalic musculature
Child terms with annotated genes: branchial muscle (13); mandibular muscle (62); hyoid muscle (36)
Aspect: zebrafish anatomy

Genes expressed here (36):
- smyhc2 (slow myosin heavy chain 2): (Larval:Protruding-mouth, RNA in situ) PMID:33958316
- msc (musculin (activated B-cell factor-1)): (Hatching:Long-pec, RNA in situ) PMID:21347725; (Larval:Protruding-mouth, RNA in situ) PMID:21347725
- lbx2 (ladybird homeobox 2): (Gastrula:75%-epiboly, RNA in situ) PMID:19216761; (Gastrula:90%-epiboly, RNA in situ) PMID:19216761
- lmod2b (leiomodin 2 (cardiac) b): (Larval:Protruding-mouth, RNA in situ) PMID:42428299
- hspb1 (heat shock protein family B (small) member 1): (Hatching:Long-pec, immunohistochemistry) PMID:19238587
- rbm24a (RNA binding motif protein 24a): (Hatching:Long-pec, RNA in situ) PMID:22345307; (Larval:Protruding-mouth, RNA in situ) PMID:22345307
- vgll2a (vestigial-like family member 2a): (Hatching:Long-pec, RNA in situ) PMID:21741961
- tnnc1b (troponin C type 1b (slow)): (Larval:Day 4, RNA in situ) PMID:19842183
- myog (myogenin): (Hatching:Long-pec, RNA in situ) PMID:24803652
- cdkn1ca (cyclin dependent kinase inhibitor 1Ca): (Hatching:Long-pec, RNA in situ) PMID:21147088
- mylpfa (myosin light chain, phosphorylatable, fast skeletal muscle a): (Larval:Protruding-mouth, RNA in situ) PMID:21147088; (Hatching:Long-pec, RNA in situ) PMID:21147088
- myod1 (myogenic differentiation 1): (Hatching:Long-pec, RNA in situ) PMID:40152384; (Hatching:Long-pec, RNA in situ) PMID:23144999; 1 more
- psmb1 (proteasome 20S subunit beta 1): (Larval:Protruding-mouth, RNA in situ) PMID:39171526
- desmb (desmin b): (Larval:Protruding-mouth, RNA in situ) PMID:33820917; (Larval:Day 5, RNA in situ) PMID:33820917
- vgll2b (vestigial-like family member 2b): (Larval:Protruding-mouth, RNA in situ) PMID:21741961
- desma (desmin a): (Larval:Protruding-mouth, RNA in situ) PMID:33820917; (Larval:Day 5, RNA in situ) PMID:33820917
- actc1b (actin alpha cardiac muscle 1b): (Larval:Protruding-mouth, RNA in situ) PMID:29420541
- myh7 (myosin heavy chain 7): (Larval:Protruding-mouth, RNA in situ) PMID:19158954
- tcf21 (transcription factor 21): (Pharyngula:Prim-15, RNA in situ) PMID:21347725; (Pharyngula:Prim-5, RNA in situ) PMID:21347725
- tmod4 (tropomodulin 4 (muscle)): (Larval:Protruding-mouth, RNA in situ) PMID:25288681
- actn1 (actinin, alpha 1): (Larval:Day 5, RNA in situ) PMID:22253474
- tnnc2.2 (troponin C2, fast skeletal type, tandem duplicate 2): (Larval:Days 21-29, RNA in situ) PMID:31100023
- rbfox1l (RNA binding fox-1 homolog 1, like): (Hatching:Long-pec, RNA in situ) PMID:19007914; (Larval:Protruding-mouth, RNA in situ) PMID:19007914; 1 more
- ifi44a7 (interferon induced protein 44a7): (Larval:Days 7-13, RNA in situ)
- qkia (QKI, KH domain containing, RNA binding a): (Larval:Protruding-mouth, RNA in situ) PMID:26727370; (Hatching:Long-pec, RNA in situ) PMID:26727370
- jam3b (junctional adhesion molecule 3b): (Hatching:Long-pec, RNA in situ) PMID:22180726
- acta1a (actin alpha 1, skeletal muscle a): (Larval:Protruding-mouth, RNA in situ) PMID:29420541
- smyd1a (SET and MYND domain containing 1a): (Larval:Protruding-mouth, RNA in situ) PMID:33958316; (Larval:Day 4, RNA in situ) PMID:33958316
- meox2b (mesenchyme homeobox 2b): (Larval:Protruding-mouth, RNA in situ) PMID:25119043
- myo18b (myosin XVIIIB): (Larval:Protruding-mouth, RNA in situ) PMID:28104788
- jam2a (junctional adhesion molecule 2a): (Hatching:Long-pec, RNA in situ) PMID:22180726
- popdc2 (popeye domain cAMP effector 2): (Larval:Protruding-mouth, RNA in situ) PMID:22290329
- npl (N-acetylneuraminate pyruvate lyase (dihydrodipicolinate synthase)): (Larval:Day 4, RNA in situ) PMID:30568043; (Larval:Protruding-mouth, RNA in situ) PMID:30568043
- gpatch3 (G-patch domain containing 3): (Larval:Protruding-mouth, immunohistochemistry) PMID:28397860; (Hatching:Long-pec, immunohistochemistry) PMID:28397860
- smyd1b (SET and MYND domain containing 1b): (Larval:Protruding-mouth, RNA in situ) PMID:33958316; (Larval:Day 4, RNA in situ) PMID:33958316
- myhz2 (myosin, heavy polypeptide 2, fast muscle specific): (Hatching:Pec-fin, RNA in situ) PMID:24523292; (Larval:Protruding-mouth, RNA in situ) PMID:24523292

Further genes annotated to more specific terms (53):
actn2b actn3a actn3b apobec2a artnb col1a1a col22a1 en2a en2b gfra3 hhip homer1b hspb8 igf3 lbx1a lepr limk2 mdga2a met mir133b myf5 myha myhc4 myhz1.1 myhz1.2
myl2a pdlim3a pdlim3b pdlim5a pdlim7 ptp4a3a rbm24b ret scxa scxb sema3aa sgcd six1b smyhc1 smyhc1l smyhc3 srfa tfeb thbs4b tnmd tnni1b tnni2a.4 tnni4b.2 tnnt2c tnnt3a
tnnt3b ttn.2 unc45b
